Luminal cell, Prostate
Homo sapiens, CellMarker 2.0

Papers: Regulation of basal and luminal cell-specific cytokeratin expression in rat accessory sex organs. Evidence for a new class of androgen-repressed genes and insight into their pairwise control. The Journal of biological chemistry 1992 (PMID 1370816) | Prostatic adenocarcinoma with marked neuroendocrine differentiation. International journal of urology : official journal of the Japanese Urological 2001 (PMID 11442667) | Estrogen receptor beta regulates epithelial cellular differentiation in the mouse ventral prostate. Proceedings of the National Academy of Sciences of the United States of America 2004 (PMID 15187231) | Characterization of adult prostatic progenitor/stem cells exhibiting self-renewal and multilineage differentiation. Stem cells (Dayton, Ohio) 2007 (PMID 18055450) | Cytokeratin 18 is not required for morphogenesis of developing prostates but contributes to adult prostate regeneration. BioMed research international 2013 (PMID 24672777)
Tissue: Prostate
Condition: normal

Marker genes (4):
- Androgen receptor: experiment (PMID 18055450)
- CAM 5.2: experiment (PMID 11442667)
- Cytokeratin-18: experiment (PMID 1370816, 15187231, 18055450, 24672777)
- Cytokeratin-8: experiment (PMID 1370816, 18055450)
